regulation of oviposition (GO:0046662)
Caenorhabditis elegans, WormEnrichr library GO Biological Process AutoRIF

Set type: genes linked to the term through PubMed papers that mention both

Genes (57):
- unc-68 (Ryanodine receptor)
- scpl-1 (CTD small phosphatase-like protein 1)
- goa-1 (Guanine nucleotide-binding protein G(o) subunit alpha)
- daf-5 (Ski protein homolog)
- sem-4 (Spalt-like protein sem-4)
- kcnl-2 (Calmodulin-binding domain-containing protein)
- igdb-2 (Ig-like and fibronectin type-III domain-containing protein 2)
- lag-1 (Suppressor of hairless protein homolog)
- mec-3 (Mechanosensory protein 3)
- lin-11 (Protein lin-11)
- oct-1 (Organic cation transporter 1)
- mod-1 (Serotonin-gated chloride channel mod-1)
- sra-11 (Serpentine receptor class alpha-11)
- skr-1 (Skp1-related protein)
- pgp-5 (P-GlycoProtein related)
- unc-73 (CRAL-TRIO domain-containing protein;DH domain-containing protein;Rho guanine nucleotide exchange factor 26;Triple functional domain protein)
- pgp-3 (Multidrug resistance protein pgp-3)
- F46C5.9 (WD_REPEATS_REGION domain-containing protein)
- ttn-1 (Ig-like domain-containing protein;Titin;Titin homolog)
- syg-1 (Ig-like domain-containing protein;Synaptogenesis protein syg-1)
- egl-30 (Guanine nucleotide-binding protein subunit alpha)
- arrd-17 (Arrestin domain-containing protein 17)
- lmd-5 (LysM Domain (peptidoglycan binding) protein)
- daf-16 (Forkhead box protein O)
- haf-2 (ABC-type antigen peptide transporter)
- unc-29 (Acetylcholine receptor subunit beta-type unc-29)
- lin-17 (Frizzled-4)
- unc-86 (Transcription factor unc-86)
- skp-1 (mammalian SKIP (Ski interacting protein) homolog)
- akt-1 (Serine/threonine-protein kinase akt-1)
- egl-10 (Regulator of G-protein signaling egl-10)
- mec-2 (Band 7 domain-containing protein;Mechanosensory protein 2)
- egl-17 (uncharacterized protein)
- nep-11 (Neprilysin-11)
- cnb-1 (EF-hand domain-containing protein;Protein phosphatase 2B regulatory subunit cnb-1)
- tax-6 (Serine/threonine-protein phosphatase 2B catalytic subunit)
- unc-38 (Acetylcholine receptor subunit alpha-type unc-38)
- pdf-1 (Pigment dispersing factor homolog pdf-1)
- pgp-4 (P-GlycoProtein related)
- ser-1 (G-protein coupled receptors family 1 profile domain-containing protein)
- alfa-1 (ALS/FTD Associated gene homolog)
- let-23 (Receptor tyrosine-protein kinase let-23;receptor protein-tyrosine kinase)
- daf-3 (Smad protein daf-3)
- daf-2 (Insulin-like receptor subunit beta;Protein kinase domain-containing protein;receptor protein-tyrosine kinase)
- sel-12 (Presenilin sel-12)
- unc-22 (Twitchin;non-specific serine/threonine protein kinase)
- hop-1 (Presenilin hop-1)
- pdfr-1 (Calcitonin receptor-like protein 1)
- pgp-2 (ABC-type xenobiotic transporter)
- lin-12 (lin-12/Notch intracellular domain)
- ets-4 (Transcription factor ets-4)
- egl-19 (Voltage-dependent L-type calcium channel subunit alpha)
- spr-2 (Suppressor of presenilin-2)
- unc-2 (Voltage-dependent calcium channel type A subunit alpha-1)
- sel-10 (F-box/WD repeat-containing protein sel-10)
- lig-4 (DNA ligase IV)
- lev-1 (Acetylcholine receptor subunit beta-type lev-1)
